Organism: Homo sapiens
Source: Gene Ontology annotations
Aspect: molecular function
Evidence codes: IDA direct assay

Complexes and other annotated entities (1):
- B(0,+)AT1-rBAT heteromeric amino acid transporter complex: enables, IDA PMID:32494597

Further genes annotated to more specific terms (1):
SLC25A29

GO term: high-affinity basic amino acid transmembrane transporter activity
Enables the transfer of basic amino acids from one side of a membrane to the other. Acidic amino acids have a pH above 7. In high-affinity transport the transporter is able to bind the solute even if it is only present at very low concentrations.
Identifier: GO:0005287
Synonyms: high affinity basic amino acid transmembrane transporter activity
Parent terms: is a basic amino acid transmembrane transporter activity
Child terms with annotated genes: high-affinity L-arginine transmembrane transporter activity (1); high-affinity lysine transmembrane transporter activity (1)
